Organism: Drosophila melanogaster
Source: Alliance of Genome Resources disease annotations
Evidence codes: IEA electronic annotation

Associated genes (1):
- fz (frizzled): implicated via orthology, IEA based on FZD2 (Hsa)

Disease: omodysplasia 2
An omodysplasia that is characterized by shortened humeri, dislocated radial heads, shortened first metacarpals, craniofacial dysmorphism, and variable genitourinary anomalies and that has material basis in heterozygous mutation in the FZD2 gene on chromosome 17q21.
Identifier: DOID:0080845
Synonyms: FZD2-RELATED CONDITION; OMOD2; omodysplasia, autosomal dominant
Parent terms: is a autosomal dominant disease; is a omodysplasia; is a Facies
